Organism: Homo sapiens
Source: Harmonizome dataset HPO Gene-Disease Associations
Set type: phenotype
Association: gene-phenotype associations by mapping disease genes to disease phenotypes
Measurement: association by data aggregation

Genes (7):
CYP11B2, SCNN1B, NR0B1, HSD11B2, AAAS, SCNN1G, AIRE

Gene list: hypoaldosteronism
Abnormally reduced levels of aldosterone. (Human Phenotype Ontology, HP_0004319)
Link: http://compbio.charite.de/hpoweb/showterm?id=HP:0004319
